Gene set: san
Species: Homo sapiens
Database: Harmonizome dataset GeneRIF Biological Term Annotations
Set type: biological term
Association: gene-biological term associations from literature-supported statements describing functions of genes
Measurement: association by literature curation

Genes (9):
- TNF (tumor necrosis factor)
- ANK2 (ankyrin 2)
- HCN4 (hyperpolarization activated cyclic nucleotide gated potassium channel 4)
- FGA (fibrinogen alpha chain)
- TSLP (thymic stromal lymphopoietin)
- TLR4 (toll like receptor 4)
- TJP1 (tight junction protein 1)
- SHOX (SHOX homeobox)
- TBX3 (T-box transcription factor 3)
